GO term: small ribosomal subunit
Species: Candida tropicalis MYA-3404
Database: Gene Ontology annotations
Description: The smaller of the two subunits of a ribosome.
Identifier: GO:0015935
Synonyms: ribosomal small subunit
Parent terms: is a ribosomal subunit
Child terms with annotated genes: organellar small ribosomal subunit (1)
Aspect: cellular component
Evidence codes: IEA electronic annotation

Genes annotated directly: part of, IEA (7):
- RPS5 (40S ribosomal protein uS7)
- CTRG_04270 (mitochondrial 37S ribosomal protein uS12m)
- RPS23A (40S ribosomal protein uS12)
- RPS3 (40S ribosomal protein uS3)
- CTRG_02731 (mitochondrial 37S ribosomal protein uS2m)
- RPS15 (40S ribosomal protein uS19)
- RPS20 (40S ribosomal protein uS10)

Further genes annotated to more specific terms (1):
CTRG_03254
